Oculocutaneous albinism type III
Homo sapiens, Harmonizome dataset DISEASES Text-mining Gene-Disease Association Evidence Scores 2025

Set type: disease
Association: gene-disease associations from automated text-mining of biomedical literature
Measurement: association by text-mining

Genes (41):
- TYRP1 (tyrosinase related protein 1)
- OCA2 (OCA2 melanosomal transmembrane protein)
- SLC45A2 (solute carrier family 45 member 2)
- TYR (tyrosinase)
- DCT (dopachrome tautomerase)
- GPR143 (G protein-coupled receptor 143)
- PCARE (photoreceptor cilium actin regulator)
- EMC2 (ER membrane protein complex subunit 2)
- HPS3 (HPS3 biogenesis of lysosomal organelles complex 2 subunit 1)
- LRMDA (leucine rich melanocyte differentiation associated)
- HACL2 (2-hydroxyacyl-CoA lyase 2)
- HPS5 (HPS5 biogenesis of lysosomal organelles complex 2 subunit 2)
- BLOC1S3 (biogenesis of lysosomal organelles complex 1 subunit 3)
- HPS6 (HPS6 biogenesis of lysosomal organelles complex 2 subunit 3)
- LIPJ (lipase family member J)
- BLOC1S6 (biogenesis of lysosomal organelles complex 1 subunit 6)
- HPS4 (HPS4 biogenesis of lysosomal organelles complex 3 subunit 2)
- BBS4 (Bardet-Biedl syndrome 4)
- GUCY2D (guanylate cyclase 2D, retinal)
- SLC24A5 (solute carrier family 24 member 5)
- RAB38 (RAB38, member RAS oncogene family)
- CA3 (carbonic anhydrase 3)
- TRPM1 (transient receptor potential cation channel subfamily M member 1)
- OTC (ornithine transcarbamylase)
- BLOC1S5 (biogenesis of lysosomal organelles complex 1 subunit 5)
- AP3B1 (adaptor related protein complex 3 subunit beta 1)
- CENPE (centromere protein E)
- ACO2 (aconitase 2)
- LIPA (lipase A, lysosomal acid type)
- FLNB (filamin B)
- EDN3 (endothelin 3)
- DTNBP1 (dystrobrevin binding protein 1)
- PDE6B (phosphodiesterase 6B)
- HERC4 (HECT and RLD domain containing E3 ubiquitin protein ligase 4)
- PAX3 (paired box 3)
- SLITRK6 (SLIT and NTRK like family member 6)
- LYST (lysosomal trafficking regulator)
- SLC16A12 (solute carrier family 16 member 12)
- MC1R (melanocortin 1 receptor)
- MYO5A (myosin VA)
- AP3D1 (adaptor related protein complex 3 subunit delta 1)
